Organism: Homo sapiens
Source: Harmonizome dataset GO Biological Process Annotations
Set type: biological process
Association: gene-biological process associations from curated gene annotations
Measurement: association by literature curation

Genes (8):
- BATF (basic leucine zipper ATF-like transcription factor)
- BCL2 (BCL2 apoptosis regulator)
- FOXP3 (forkhead box P3)
- IL4 (interleukin 4)
- IL6 (interleukin 6)
- IRF4 (interferon regulatory factor 4)
- STAT6 (signal transducer and activator of transcription 6)
- ZFPM1 (zinc finger protein, FOG family member 1)

Set: alpha-beta t cell lineage commitment
The process in which a pro-T cell becomes committed to becoming an alpha-beta T cell. (Gene Ontology, GO_0002363)
Link: http://amigo.geneontology.org/amigo/term/GO:0002363
